symmetric cell division (GO:0098725)
Drosophila melanogaster, FlyEnrichr library GO Biological Process GeneRIF

Set type: genes linked to the term through PubMed papers that mention both

Genes (14):
Ack, bnl, pyr, CHES-1-like, jumu, Src64B, Src42A, aPKC, lin-28, N, ths, InR, polo, Rap1
